Relations of Homo sapiens PRTG in curated interaction databases, through Pathway Commons

PRTG interacts with DISC1 (IntAct/BioGRID) [PMID 29961565]; FCGRT (IntAct/BioGRID) [PMID 28514442, 33961781]; GDF11 (BioGRID) [PMID 33961781]; LGALS1 (BioGRID) [PMID 33961781]; MSTN (BioGRID) [PMID 33961781]; NRSN1 (BioGRID) [PMID 33961781]; RIPK4 (IntAct/BioGRID) [PMID 26972000]; RYK (BioGRID) [PMID 33961781]; TMEM30B (IntAct/BioGRID) [PMID 28514442, 33961781]; VIRMA (BioGRID) [PMID 29507755].